Organism: Mus musculus
Source: Alliance of Genome Resources curated wild-type expression
Aspect: anatomical structure

Genes expressed here (11):
- Ccn5 (cellular communication network factor 5): (TS24, immunohistochemistry) PMID:18481203
- Hoxa11 (homeobox A11): (TS27, RNA in situ) PMID:34010606; (TS27, knock-in reporter) PMID:34010606; 1 more
- Acp5 (acid phosphatase 5, tartrate resistant): (TS25, RNA in situ) PMID:9421432
- Lgals3 (lectin, galactose binding, soluble 3): (TS28, immunohistochemistry) PMID:24879443
- Fabp5 (fatty acid binding protein 5, epidermal): (TS28, RT-PCR) PMID:24879443; (TS28, immunohistochemistry) PMID:24879443; 1 more
- Hpse (heparanase): (TS26, RNA in situ) PMID:18589009; (TS26, immunohistochemistry) PMID:18589009
- Ppard (peroxisome proliferator activator receptor delta): (TS28, immunohistochemistry) PMID:24879443
- Esrra (estrogen related receptor, alpha): (TS25, RNA in situ) PMID:9178750
- Ctsb (cathepsin B): (TS28, immunohistochemistry) PMID:24879443
- Csf1 (colony stimulating factor 1 (macrophage)): (TS25, RNA in situ) PMID:9421432
- Ccn2 (cellular communication network factor 2): (TS24, immunohistochemistry) PMID:18481203

Structure: epiphyseal plate ossification zone
Identifier: EMAPA:37896
Parent terms: part of epiphyseal plate
